Organism: Homo sapiens
Source: Probes & Drugs

Targets (4):
- FGFR3 (fibroblast growth factor receptor 3): biochemical pActivity 5.84
- FGFR4 (fibroblast growth factor receptor 4): inhibitor; biochemical pActivity 7.85; cellular pActivity 5.89
- FGFR1 (fibroblast growth factor receptor 1): inhibitor; covalent; biochemical pActivity 6.59
- FGFR2 (fibroblast growth factor receptor 2): biochemical pActivity 5.8

Compound: H3B-6527
